mitochondrial membrane
Nakaseomyces glabratus CBS 138, Gene Ontology annotations

Either of the lipid bilayers that surround the mitochondrion and form the mitochondrial envelope.

Identifier: GO:0031966
Parent terms: is a organelle membrane; part of mitochondrial envelope
Child terms with annotated genes: mitochondrial outer membrane (4); mitochondrial inner membrane (7)
Aspect: cellular component
Evidence codes: IEA electronic annotation

Genes annotated directly: located in, IEA (4):
PGS1, CAGL0A03927g, CAGL0D03102g, CAGL0F03685g

Further genes annotated to more specific terms (11):
- CAGL0B00682g
- CAGL0B03608g
- CAGL0C01793g
- CAGL0C03652g
- CAGL0E04928g
- CAGL0F08085g
- CAGL0I04796g
- CAGL0I05720g
- GEM1 (ERMES complex Ca(2+)-binding regulatory GTPase GEM1)
- MDM34 (ERMES complex subunit MDM34)
- RIP1 (ubiquinol--cytochrome-c reductase catalytic subunit RIP1)
